Organism: Homo sapiens
Source: miEAA, miRTarBase mature

microRNAs (1):
hsa-miR-331-3p

microRNA set: SSR4
